abnormal Ebner's gland morphology
Mus musculus, Mouse Genome Informatics, Mammalian Phenotype annotations of single-gene genotypes

any structural anomaly of the serous salivary glands which reside adjacent to the moats surrounding the circumvallate and foliate papillae just anterior to the posterior third of the tongue, anterior to the terminal sulcus; these exocrine glands secrete lingual lipase initiating the process of lipid hydrolysis in the mouth and empty their serous secretion into the base of the moats around the foliate and circumvallate papillae; their secretion presumably flushes material from the moat to enable the taste buds to respond rapidly to changing stimuli.

Identifier: MP:3000003
Synonyms: abnormal gustatory gland morphology; abnormal Von Ebner's gland morphology; posterior deep lingual gland; posterior lingual serous gland
Parent terms: is a abnormal minor salivary gland morphology; is a abnormal serous gland morphology

Genes whose perturbation gives this phenotype (1):
- Sox2 (SRY (sex determining region Y)-box 2): Sox2<tm2Lpev>/Sox2<tm3Lpev> PMID:17522155
